# UUUGCAU

Organism: Homo sapiens
Source: miEAA, miRBase Seed family mature

microRNAs (1):
hsa-miR-3680-3p
